Disease: sclerosteosis
Species: Rattus norvegicus
Database: Rat Genome Database disease ontology annotations
Description: A hyperostosis characterized by excessive bone formation most prominent in the skull, mandible, clavicle, ribs and diaphyses of long bones; bone formation occurs throughout life.
Identifier: DOID:0060251
Synonyms: Cortical hyperostosis with syndactyly; SOST
Parent terms: is a syndactyly; is a hyperostosis
Child terms with annotated genes: sclerosteosis 1 (1); sclerosteosis 2 (1)
Evidence codes: ISO sequence orthology

Genes annotated directly (2):
- Lrp4 (LDL receptor related protein 4): ISO from CTD
- Sost (sclerostin): ISO from CTD; ISO PMID:11179006
